# tongue cell line

Organism: Homo sapiens
Source: Harmonizome dataset TISSUES Text-mining Tissue Protein Expression Evidence Scores
Set type: tissue
Association: protein-tissue associations from automated text-mining of biomedical literature
Measurement: association by text-mining

Genes (175):
COMMD9, CA9, CAB39L, ISCA2, TPD52L2, APIP, COQ6, TP53, CCNL1, MMP2, FJX1, MIR346, BLCAP, CCL23, ING5, MMP9, GALNT2, ABCD4, MAP3K3, CENPH, SERPINB3, BATF2, EIF5A2, UBE2E3, CASP3,
ZNF410, VEGFC, CRADD, MT4, KIF2C, ANXA5, MTUS1, RLN1, TRIM44, ONECUT3, ENDOG, CCND1, MIR25, BAX, JDP2, PPFIA1, RALB, BMF, PPOX, CDKN1A, MIR27B, MAU2, PHLDA1, FUCA1, BIRC5,
MMP25, EGFR, BCL2L1, G3BP1, CDC27, RGS1, CPOX, MIR19A, CD109, AKT1, TLN1, TPD52, SKP2, LTBP3, KLK10, EGFL7, ABCC5, MAP3K7, TIMP2, ACYP1, LTBP2, CDC25C, RAD21, SUV39H1, CDH1,
NDUFS3, ATR, PTGS2, CHEK1, RHOA, EPAS1, EIF5A, PDHX, MIR222, JUN, CASP10, SLC1A1, CASP8, CCNA1, MYO6, BBC3, ETS1, CD274, BECN1, HDAC1, COL18A1, EP300, ROBO1, MMP8, SAA2,
CDC25B, FOXP1, CHPF, RIPK4, HIF1A, CCNE1, PDCD4, ATG5, PLAU, STAT3, MMP1, GSTP1, WEE1, SFN, PTTG1, MMP7, GOLPH3, DNAJB1, MCRIP2, RACK1, SASH1, SOS1, PTEN, RPTOR, LAMA2,
IGFBP6, IL22, ROCK1, TIMP1, CCNB1, JAG2, PARP1, TPT1, TWIST1, TBP, FECH, PLCG1, H2AC20, H2AC19, H2AC18, TPM3, TUBA1A, ITGA6, JUND, BSG, TSPO, GSTM2, PPARA, CDK1, TXN,
MDM2, ETV4, MAPK3, RALA, FLT4, IFNA1, HDAC9, HDAC2, DSP, TPM1, HSP90AA1, IKBKB, MAPK8, CSN1S1, TNFSF10, IGFBP5, NFKBIA, CASP9, SRC, ANG, RAC2, SAA1, VEGFA, ANXA1, PRKDC
